Organism: Homo sapiens
Source: miEAA, GO Annotations indirect mature

microRNAs (172):
hsa-miR-570-3p, hsa-miR-548ad-5p, hsa-miR-548c-3p, hsa-miR-548at-3p, hsa-miR-338-5p, hsa-miR-324-3p, hsa-miR-603, hsa-miR-523-5p, hsa-miR-16-5p, hsa-miR-299-3p, hsa-miR-362-3p, hsa-miR-542-3p, hsa-miR-518e-5p, hsa-miR-301a-3p, hsa-miR-504-3p, hsa-miR-4500, hsa-miR-3200-3p, hsa-miR-495-3p, hsa-miR-454-3p, hsa-miR-548o-5p, hsa-miR-4257, hsa-miR-548c-5p, hsa-miR-6847-5p, hsa-miR-4668-5p, hsa-miR-124-3p,
hsa-miR-548h-5p, hsa-miR-7-2-3p, hsa-miR-2467-3p, hsa-miR-650, hsa-miR-363-3p, hsa-miR-455-3p, hsa-miR-4330, hsa-miR-548bb-5p, hsa-miR-519c-5p, hsa-miR-527, hsa-miR-548as-5p, hsa-miR-548ab, hsa-miR-377-5p, hsa-miR-34a-5p, hsa-miR-1914-5p, hsa-let-7i-5p, hsa-let-7b-5p, hsa-miR-26a-5p, hsa-miR-548n, hsa-miR-8054, hsa-miR-18a-5p, hsa-let-7e-5p, hsa-let-7f-5p, hsa-miR-6516-5p, hsa-miR-676-5p,
hsa-miR-520c-5p, hsa-miR-4433a-3p, hsa-miR-152-3p, hsa-miR-7-1-3p, hsa-miR-548ac, hsa-miR-3663-3p, hsa-miR-21-5p, hsa-miR-548k, hsa-miR-92a-3p, hsa-miR-500a-5p, hsa-miR-520g-5p, hsa-miR-548j-5p, hsa-miR-92b-3p, hsa-miR-4726-5p, hsa-miR-3651, hsa-miR-4695-5p, hsa-miR-7112-3p, hsa-miR-548b-5p, hsa-miR-30c-5p, hsa-miR-526a-5p, hsa-miR-1827, hsa-miR-130b-5p, hsa-miR-548ar-5p, hsa-miR-941, hsa-miR-4433b-3p,
hsa-miR-505-3p, hsa-let-7d-5p, hsa-miR-2355-3p, hsa-miR-548av-5p, hsa-miR-6778-5p, hsa-miR-204-5p, hsa-miR-5100, hsa-miR-8485, hsa-miR-548ap-5p, hsa-miR-4276, hsa-miR-518a-5p, hsa-miR-17-5p, hsa-miR-367-3p, hsa-miR-3614-3p, hsa-miR-493-3p, hsa-miR-1910-3p, hsa-miR-4295, hsa-miR-548ae-5p, hsa-miR-548ay-5p, hsa-miR-625-3p, hsa-miR-5688, hsa-miR-6733-5p, hsa-miR-4789-5p, hsa-miR-32-5p, hsa-miR-149-5p,
hsa-miR-130a-3p, hsa-miR-548i, hsa-miR-4640-5p, hsa-miR-3941, hsa-miR-205-3p, hsa-miR-6511a-5p, hsa-miR-145-3p, hsa-miR-518f-5p, hsa-miR-5009-3p, hsa-miR-4648, hsa-miR-130b-3p, hsa-miR-548d-5p, hsa-miR-6840-3p, hsa-let-7a-5p, hsa-miR-665, hsa-miR-559, hsa-miR-25-3p, hsa-miR-548ay-3p, hsa-miR-519a-5p, hsa-miR-329-3p, hsa-miR-676-3p, hsa-miR-30e-5p, hsa-miR-3666, hsa-miR-7162-5p, hsa-miR-3612,
hsa-miR-548ak, hsa-miR-1233-5p, hsa-miR-8066, hsa-miR-4769-5p, hsa-miR-3942-3p, hsa-miR-548au-5p, hsa-miR-7703, hsa-miR-148a-3p, hsa-let-7g-5p, hsa-miR-3153, hsa-miR-148b-3p, hsa-miR-301b-3p, hsa-miR-4654, hsa-miR-892c-5p, hsa-miR-8084, hsa-miR-4458, hsa-miR-3613-3p, hsa-miR-516b-3p, hsa-miR-519b-5p, hsa-miR-6499-3p, hsa-miR-4711-5p, hsa-miR-1304-3p, hsa-miR-5197-3p, hsa-miR-6876-5p, hsa-miR-202-3p,
hsa-miR-4325, hsa-miR-522-5p, hsa-miR-548w, hsa-miR-194-3p, hsa-miR-6739-5p, hsa-miR-4789-3p, hsa-miR-548y, hsa-miR-98-5p, hsa-miR-548aq-5p, hsa-miR-548am-5p, hsa-let-7c-5p, hsa-miR-186-5p, hsa-miR-4476, hsa-miR-6086, hsa-miR-218-5p, hsa-miR-193b-3p, hsa-miR-6508-3p, hsa-miR-548a-5p, hsa-miR-516a-3p, hsa-miR-4777-5p, hsa-miR-4504, hsa-miR-518d-5p

microRNA set: WD40-repeat domain binding (GO:0071987)
